Gene set: calcium channel activity
Species: Homo sapiens
Database: Harmonizome dataset GO Molecular Function Annotations 2015
Description: Catalysis of facilitated diffusion of a calcium ion (by an energy-independent process) involving passage through a transmembrane aqueous pore or channel without evidence for a carrier-mediated mechanism. (Gene Ontology, GO_0005262)
Link: http://amigo.geneontology.org/amigo/term/GO:0005262
Set type: molecular function

Genes (105):
CACFD1 CACNA1A CACNA1B CACNA1C CACNA1D CACNA1E CACNA1F CACNA1G CACNA1H CACNA1I CACNA1S CACNA2D1 CACNA2D2 CACNA2D3 CACNA2D4 CACNB1 CACNB2 CACNB3 CACNB4 CACNG1 CACNG2 CACNG3 CACNG4 CACNG5 CACNG6
CACNG7 CACNG8 CALHM1 CATSPER1 CATSPER2 CATSPER3 CATSPER4 CHRNA10 CHRNA9 CUL5 DENND5A DENND5B FKBP1B GAS6 GPM6A GRIN1 GRIN2A GRIN2B GRIN3A GRIN3B GRM7 IL1RAPL1 ITGAV ITPR1 ITPR2
ITPR3 JPH2 JPH3 LOXHD1 MCOLN1 MCU MS4A12 NALCN NCS1 OPRM1 ORAI1 P2RX1 PANX1 PDE2A PKD1 PKD1L1 PKD1L3 PKD2 PKD2L1 PKD2L2 PKDREJ PSEN1 RASA3 RYR1 RYR2
RYR3 SLC24A2 STIM2 TMC1 TMC2 TMEM266 TMEM37 TPCN1 TPCN2 TRPA1 TRPC1 TRPC3 TRPC4 TRPC5 TRPC6 TRPC7 TRPM1 TRPM2 TRPM3 TRPM4 TRPM6 TRPM7 TRPM8 TRPV1 TRPV2
TRPV3 TRPV4 TRPV5 TRPV6 ZP3
